Organism: Homo sapiens
Source: CellMarker 2.0
Tissue: Airway
Condition: normal

Marker genes (1):
- KIT (KIT proto-oncogene, receptor tyrosine kinase): experiment (PMID 33765436)

Cell type: Mast cell, Airway
Cell Ontology: CL:0000097
Papers: Longitudinal profiling of respiratory and systemic immune responses reveals myeloid cell-driven lung inflammation in severe COVID-19. Immunity 2021 (PMID 33765436)
